Retinoblastoma_cell_line
Homo sapiens, Enrichr library Jensen TISSUES

Set type: genes or proteins expressed in a tissue or cell type
Resource: http://tissues.jensenlab.org/

Genes (10):
- BHLHE23 (basic helix-loop-helix family member e23)
- CRX (cone-rod homeobox)
- DDX1 (DEAD-box helicase 1)
- HSA-MIR-491-3P
- MDM4 (MDM4 regulator of p53)
- MYCN (MYCN proto-oncogene, bHLH transcription factor)
- NRL (neural retina leucine zipper)
- NUP205 (nucleoporin 205)
- OPN1MW (opsin 1, medium wave sensitive)
- TP53 (tumor protein p53)
